Organism: Mus musculus
Source: miEAA, miRTarBase mature

microRNAs (1):
mmu-miR-741-3p

microRNA set: Vamp5
